Cholesterol Biosynthesis R-HSA-191273
Homo sapiens, Enrichr library Reactome 2022

Set type: genes taking part in a curated pathway
Resource: https://reactome.org/download-data

Genes (26):
- IDI2 (isopentenyl-diphosphate delta isomerase 2)
- FDFT1 (farnesyl-diphosphate farnesyltransferase 1)
- IDI1 (isopentenyl-diphosphate delta isomerase 1)
- MVK (mevalonate kinase)
- DHCR7 (7-dehydrocholesterol reductase)
- HMGCR (3-hydroxy-3-methylglutaryl-CoA reductase)
- HMGCS1 (3-hydroxy-3-methylglutaryl-CoA synthase 1)
- MVD (mevalonate diphosphate decarboxylase)
- SC5D (sterol-C5-desaturase)
- SOAT2 (sterol O-acyltransferase 2)
- SREBF2 (sterol regulatory element binding transcription factor 2)
- TM7SF2 (transmembrane 7 superfamily member 2)
- PMVK (phosphomevalonate kinase)
- DHCR24 (24-dehydrocholesterol reductase)
- SREBF1 (sterol regulatory element binding transcription factor 1)
- LBR (lamin B receptor)
- SQLE (squalene epoxidase)
- FDPS (farnesyl diphosphate synthase)
- GGPS1 (geranylgeranyl diphosphate synthase 1)
- SH3D19 (SH3 domain containing 19)
- ARV1 (ARV1 fatty acid homeostasis modulator)
- MSMO1 (methylsterol monooxygenase 1)
- LMBR1 (limb development membrane protein 1)
- NSDHL (NAD(P) dependent 3-beta-hydroxysteroid dehydrogenase NSDHL)
- CYP51A1 (cytochrome P450 family 51 subfamily A member 1)
- PLPP6 (phospholipid phosphatase 6)
